Disease: neurodegeneration with ataxia, dystonia, and gaze palsy, childhood-onset
Species: Homo sapiens
Database: Alliance of Genome Resources disease annotations
Description: A neurodegenerative disease that is characterized by onset of gait ataxia, cognitive decline, and gaze palsy in the first or second decades and that has material basis in homozygous mutation in the SQSTM1 gene on chromosome 5q35.
Identifier: DOID:0081364
Synonyms: NADGP
Parent terms: is a neurodegenerative disease
Evidence codes: IAGP association of genotype and phenotype; IEA electronic annotation

Associated genes (1):
- SQSTM1 (sequestosome 1): implicated via orthology, IEA based on ref(2)P (Dme) | implicated, IAGP
